Organism: Homo sapiens
Source: MSigDB 2026.2.Hs, Human Phenotype Ontology

Members (38):
CFAP410 SPTLC1 DCTN1 CCNF TAF15 HNRNPA1 NEFH NEK1 VAPB ANG UNC13A GCH1 FIG4 UBQLN2 CHMP2B ANXA11 PFN1 GLT8D1 GLE1 ITPR1 TBK1 OPTN LRP12 SQSTM1 CHCHD10
AP4M1 TARDBP SOD1 ERBB4 VCP MATR3 SPG21 FUS NRCAM PRPH DAO TREM2 ATXN2

Gene set: HP_JAW_HYPERREFLEXIA
Jaw hyperreflexia. Increased intensity of muscle tendon reflexes in jaw. []
Exact source: HP:0033683
